# GBX1 (gastrulation brain homeobox 1)

Organism: Homo sapiens
Source: ChEA3 tissue library, innate immunity
Content: genes co-expressed with the factor in samples of this tissue

Co-expressed genes (300):
RP11-683L23.6, OR4K5, SLC22A8, ERVW-2, SPATA31A1, DNAJA1P1, SERPINA13P, SSX6P, RPS15AP34, RP1-8B22.2, AC144838.3, SPAG11A, FOXI2, ARL2BPP7, KLF8P1, DEFB106B, AC005588.2, RP11-341A22.1, AC093166.3, ADGRF2P, TRIM51HP, MTND1P29, AADACL4, TBX5, OR10D5P,
MTND6P7, ATXN3, NXPE1, CTD-3073N11.5, OR51L1, HHLA1, RP11-170L3.6, OR6X1, RP11-932O9.3, MTND4P2, RPL21P123, AP000705.8, MUC3A, RP11-326I11.1, AC018892.3, BCL9P1, MTND2P18, RP11-12D5.4, TMCO5A, OR14K1, ACTG1P13, AC006960.5, RP11-147B8.4, KRTAP2-4, GRAMD4P4,
PPP1R26P2, RP3-431P23.2, RP11-449I17.9, RP11-362B23.1, NDUFB4P7, SEPTIN14P24, KRTAP25-1, MRM3P1, OR7E25P, RPL29P32, RPS2P25, UMOD, OR8B7P, SCGB3A2, OR4A10P, RP11-588D3.1, ZNF804B, NDUFA3P6, GABRP, DRC11L, OR7E163P, HMGN1P6, RP1-288M22.1, GOLGA2P9, IGKV3-34,
ALG3P1, OR9L1P, GARIN6, TENT5D, RP11-396C23.3, OR10J7P, MTCO3P10, RP11-255M6.1, MTCO2P7, OR1M4P, H2BC1, MTCO3P38, RP11-464I4.1, KPRP, RP11-113C12.4, RP11-790I12.3, OR8B4, IGHVII-51-2, CYP2A6, OR2G6, MTND4P22, MTCO2P6, PCNPP2, RP11-528M18.3, SPATA31D2P,
RP11-305F5.2, POM121L2, RP11-200A13.1, LCE6A, MTCO1P8, NPAP1P6, OR13C2, OR8B1P, OR4N5, CTD-2613O8.1, MTCO3P9, MTCYBP24, CYP2A13, KRT127P, RP11-154D9.1, AC092601.1, NANOGNBP3, KRTAP10-3, MTND4P1, PEX12P1, RP11-15J23.1, OR7E85P, KRTAP11-1, RP11-33E15.1, OR2M2,
RNF138P2, AC004911.2, RPL5P21, DEFB110, OR6C64P, RP11-155N3.4, SMR3A, OR1D2, RPL31P60, AC144838.2, MTCO2P8, MTND5P3, MTCYBP1, OR51C4P, NKX6-3, LRRC52, GSTA11P, AC018880.1, PRELID1P2, CH17-248H7.3, OR2T27, RP11-690C23.3, OR51F2, WFDC6, RP11-434C1.5,
RCC2P5, RP11-393N4.1, AC073072.6, TAS2R16, OR13D2P, RP5-905H7.7, RP11-19P22.2, OR5AZ1P, PPP1R10P1, IGHVIII-13-1, RP1-92C4.1, MTCYBP29, S100A7A, MTND4P27, MFRP, AC010967.1, PRSS45P, ENPP7P3, E2F4P1, KRTAP10-2, MTCO1P48, BRWD1P2, MTND6P2, CRYGN, MTCYBP15,
MTCO1P45, VN1R96P, OR51J1, PRAMEF9, CYP4F24P, USP17L6P, RP11-24P24.1, RP11-1379J22.7, DEFB121, NENFP3, AC097499.2, RP11-136I13.2, CDK2AP2P2, RP13-278H16.2, MTCO2P25, RP11-336N8.2, RP11-288D15.1, SERF1AP1, DGAT2L6, OR51H2P, OPN5, TRAV9-1, MYCLP1, YRDCP3, RP11-1003J3.1,
MTND4P33, RP11-382F24.1, ROPN1, RP11-983C2.1, MTND4P29, RP11-736K12.1, WIZP1, MTCYBP16, MRPL2P1, OR51A2, OR2AP1, HSPE1P14, AP000435.3, SPATA31D5P, RP11-380D15.2, HDGFL1, MTND1P27, AC018717.2, AC009310.1, OR51A4, RP11-2G17.1, MTCYBP5, RP11-5P18.11, RP13-526J3.1, MTATP6P9,
PIGPP4, RP11-89A16.1, MTND5P27, NOTCH2P1, CCER1, KB-1592A4.16, FAUP2, RP11-567O18.1, OR52H1, RP5-1173P7.1, MTND5P6, RP11-140I16.2, NXPE4, VN1R68P, OR52Z1, AC005794.1, VN2R3P, AC007274.2, OR52J3, ZNF734P, TRIM64FP, RCBTB2P1, FAM90A11, DPRXP7, OR2M4,
AC007204.3, LELP1, MTATP6P14, OR10A4, OR6N1, RP13-347D8.1, ABCB10P1, MTATP6P4, RP11-39H3.1, OR52E5, KB-1433G4.1, OR10W1, PHB1P17, RP11-535I24.2, CABS1, AC007875.2, NTSR2, DEFB128, AC073464.6, CTD-2089O24.2, RP11-454K7.2, AC016991.1, KLK5, CTB-10G5.1, PRR30,
CUX2P1, CEACAMP9, BPIFB2, RPS6P12, RP11-74D3.2, FAM197Y4, MTND5P24, RP11-375A20.1, RP11-529J17.3, GMNC, SLC6A5, RP4-666O22.3, OR51A8P, AC004866.3, FXYD4, RP11-1060J15.5, OR7E5P, CIR1P1, RP4-620E11.5, C4orf51, RP11-72M10.8, RPL18AP2, OR7E87P, AC010154.2, KRT18P49
